spondylometaphyseal dysplasia Sedaghatian type
Homo sapiens, Rat Genome Database disease ontology annotations

A spondylometaphyseal dysplasia characterized by neonatal lethality, severe metaphyseal chondrodysplasia with mild limb shortening, platyspondyly, delayed epiphyseal ossification, irregular iliac crests, pulmonary hemorrhage, severe hypotonia and cardiorespiratory problems that has material basis in homozygous or compound heterozygous mutation in the GPX4 gene on chromosome 19p13.3.

Identifier: DOID:0112298
Synonyms: Lethal Metaphyseal Dysplasia; Metaphyseal Chondrodysplasia, Congenital Lethal; Sedaghatian Chondrodysplasia; SMDS
Parent terms: is a autosomal recessive disease; is a spondylometaphyseal dysplasia
Evidence codes: EXP inferred from experiment; IAGP association of genotype and phenotype

Genes annotated directly (1):
- GPX4 (glutathione peroxidase 4): EXP from CTD; IAGP from ClinVar; IAGP from OMIM; 4 more
